Gene set: PMC9170612-mmc4.xlsx-DEGS-genes Up-Regulated In The Transcriptome
Species: Homo sapiens
Database: Enrichr library Rummagene signatures
Study: PMC9170612
Set type: gene sets mined from supplementary tables of open-access papers
Resource: https://rummagene.com/

Labelled up (1064):
ABCB10, ABCC1, ABHD12, ABHD2, ABLIM1, ACLY, ACO1, ACO2, ACOT1, ACOT2, ACOT7, ACTB, ACTG1, ACTN1, ACTN4, ACTR3B, ADAMTS1, ADAMTS12, ADAR, ADCY9, ADGRA3, ADIPOR2, ADK, ADRA2C, ADRM1,
AFG3L2, AGA, AGO2, AGRN, AHSG, AIMP2, AKAP1, AKAP10, AKAP8, AKAP8L, ALAS1, ALDH2, ALDH4A1, ALYREF, AMBRA1, AMFR, ANK3, ANKFY1, ANKRD52, ANKRD54, ANKRD9, ANKS3, ANTKMT, AP1B1, AP1M1,
AP2A2, AP3D1, AP3M2, AP4S1, APLP1, APOA1, APOE, ARHGDIA, ARHGEF1, ARHGEF10L, ARHGEF18, ARHGEF5, ARID1A, ARID1B, ARID3A, ARPC5, ARSB, ASAP1, ASCC1, ASF1B, ASH2L, ATAD3A, ATAD3B, ATAD3C, ATF7,
ATN1, ATP11A, ATP13A2, ATP1A1, ATP2A2, ATP5F1D, ATP6V0A2, ATP8B2, ATPAF1, ATXN2L, AUH, AURKA, AVL9, B4GALT1, B4GALT5, BAIAP2L1, BAMBI, BANP, BCAR3, BCAS2, BCAT2, BCL2L1, BCL9L, BCR, BICRA,
BIN1, BLMH, BLOC1S4, BMP2, BRD1, BRD3, BRD4, BRD8, BRF1, BRI3, BRI3BP, BRPF3, BSG, BTG1, BUD23, BYSL, C1QBP, CAMK2N1, CAMSAP1, CARM1, CARS2, CASP2, CCDC117, CCDC149, CCN1,
CCN2, CCND1, CCNE1, CCNF, CCNI, CCNK, CCT3, CCT4, CD320, CD81, CDC25A, CDC34, CDC37, CDC42EP1, CDC45, CDCA4, CDK16, CDS2, CDT1, CEBPB, CENPB, CENPV, CENPX, CEP170B, CERK,
CFL2, CHCHD3, CHERP, CHIC2, CHKA, CHTF8, CINP, CITED2, CITED4, CIZ1, CLPTM1, CLU, CLUH, CMIP, CMTM3, CMTM4, CMTM8, CNDP2, CNNM3, CNOT1, CNOT10, CNOT3, CNPPD1, CNST, COL1A1,
COPRS, COPS3, COQ5, CORO1C, CPLX1, CPOX, CRACD, CREB3L2, CREBBP, CREG1, CRIM1, CRKL, CRTAP, CRYBG1, CS, CSGALNACT1, CSK, CSNK2A2, CTBP1, CTBP2, CTCF, CTDSP2, CTNNA1, CTPS1, CTU1,
CTXN1, CYB5R4, CYFIP2, CYP2S1, CYTH3, DACT2, DAG1, DAP, DAZAP1, DBN1, DBNDD1, DCAF7, DCBLD1, DCP1B, DCPS, DCTN4, DDAH1, DDB1, DDIAS, DDX23, DDX27, DDX51, DDX6, DENND6A, DERA,
DERPC, DGAT2, DGCR2, DGKZ, DHRS13, DHX34, DHX38, DIMT1, DIP2B, DIS3L2, DLAT, DLG5, DNAJA3, DNAJC5, DNMT1, DNMT3B, DOCK9, DOT1L, DPF2, DPH1, DPY19L4, DPYSL3, DPYSL5, DROSHA, DTX2,
DUS2, DUSP1, DUSP6, DUSP9, DVL2, DVL3, DYRK1B, E2F8, E4F1, EAF1, EBNA1BP2, ECHDC3, EEF1AKMT1, EEF2, EFHD2, EGFR, EGLN1, EHBP1L1, EHMT1, EIF3F, EIF4A1, EIF4A3, EIF4ENIF1, EIF4G1, EIF4H,
ELAVL1, ELK1, EMC1, EMC8, ENC1, ENO1, ENOX1, ENTREP3, EPAS1, EPHA2, EPHB4, EPN1, ERCC8, ERI3, ESYT1, ETV4, EWSR1, EXOSC10, EXT2, EZR, FAABTP, FAAH, FADS2, FAF1, FAF2,
FAM120A, FAM168B, FAM91A1, FARP1, FASN, FAT1, FBLIM1, FBLN1, FBN1, FBN2, FBRS, FBRSL1, FBXL12, FBXO28, FBXO9, FDX1, FGFR4, FGFRL1, FIZ1, FKBP4, FKRP, FLNB, FN3KRP, FOXA1, FOXA2,
FOXM1, FOXP4, FOXQ1, FRMD8, FRMD8P1, FTSJ3, FUBP1, FURIN, FUS, FXR2, FYRD1, GAA, GAL, GALNT11, GAR1, GAS2, GATA6, GBF1, GCN1, GEMIN4, GEMIN5, GINS2, GINS3, GLDC, GLIS3,
GLRX5, GNA12, GNAS, GNL3L, GOLGA3, GOLPH3, GOSR2, GOT2, GPATCH4, GPATCH8, GPC1, GPI, GPRC5A, GPRIN1, GPT2, GRB10, GREB1L, GRK2, GRWD1, GSE1, GSR, GTF2H3, GTF2IRD1, GTF2IRD2, GTF2IRD2B,
GTF3C1, GTF3C4, H1-10, H2AC20, H2AZ2, HADH, HCFC1, HCN4, HDAC5, HEBP2, HEG1, HES6, HEXIM1, HGS, HIRA, HMCES, HMGA1, HNF4A, HNRNPA0, HNRNPC, HNRNPCL1, HNRNPCL2, HNRNPCL4, HNRNPK, HNRNPL,
HNRNPLL, HNRNPM, HNRNPUL1, HPCAL1, HR, HRAS, HSD17B10, HSP90AB1, HSP90AB3P, HSPA2, HSPG2, HTATIP2, HUWE1, HYOU1, ICOSLG, IER2, IGF1R, IGF2BP1, IL17RB, IL18, ILF3, IMMP1L, IMMT, IMPDH1, INAVA,
INCENP, ING5, INHBB, INPP1, INPP4A, INPP5A, INTS1, INTS3, IPO5, IQCE, IQSEC1, JDP2, JUND, JUP, KAT5, KAT6A, KAT7, KATNB1, KCMF1, KCTD5, KDELR1, KDELR2, KDM2A, KDM3B, KDM4A,
KDM5C, KDSR, KEAP1, KHDRBS1, KHSRP, KIAA0319L, KIAA0930, KIF1C, KIF22, KLF11, KLF5, KMT2D, KRI1, KRT18, KRT23, KRT8, L3HYPDH, LAMA5, LAMC1, LAMP1, LAPTM4B, LARP1, LARS2, LDLR, LETM1,
LGMN, LIFR, LIG1, LITAF, LMNB1, LMNB2, LONP1, LOXL4, LPCAT1, LRP1, LRP5, LRPAP1, LRRC45, LRRC47, LRRC8A, LSM10, LUC7L2, LYRM1, MACROH2A2, MAD1L1, MAEA, MAML1, MAN2A2, MAP3K6, MAP7D1,
MAPK1, MAPK9, MAST2, MAT2B, MATN3, MAZ, MBOAT7, MCM2, MCM3, MCM4, MCM5, MCM7, MCUB, MDGA1, MEAF6, MED12, MED15, MEN1, METTL1, METTL2A, METTL2B, METTL5, MEX3C, MEX3D, MFHAS1,
MFSD12, MGAT4B, MGAT5, MGRN1, MICAL2, MID1, MIDN, MIMS2, MISP, MKRN2, MLF2, MMD, MMP15, MMP9, MORC2, MPRIP, MRFAP1, MRFAP1L1, MRPL18, MRPS9, MT1X, MT2A, MTCL1, MTHFD1, MTHFD1L,
MYADM, MYBBP1A, MYBL2, MYG1, MYH9, MYLK, MYO1D, MYORG, MZT2A, MZT2B, NAA11, NAA60, NACC2, NANS, NAT10, NCAPH, NCK2, NCLN, NCOR2, NDFIP1, NDST1, NDUFA10, NECTIN1, NEDD4L, NELFA,
NELFCD, NES, NFE2L1, NFIC, NFYC, NHSL3, NID1, NID2, NINJ1, NIPA2, NOC2L, NOL6, NOLC1, NOMO1, NOMO2, NOMO3, NONO, NOP2, NPAS2, NPM3, NPTN, NR2C2AP, NR2F6, NSD2, NSUN2,
NTN4, NUAK2, NUBP1, NUDT8, NUMB, NUP188, NUP210, NUP43, NUP93, NUPR1, OAT, OCIAD1, ODC1, OGDH, OGFOD1, OLFML3, OPA3, ORAI2, OTUD5, PA2G4, PABPC4, PACS1, PACS2, PACSIN2, PAF1,
PAFAH1B2, PAK1, PARP1, PASK, PATL1, PC, PCBP1, PCDHB5, PDAP1, PDCD5, PDE12, PDIA4, PDRG1, PDSS1, PDXK, PELP1, PEPD, PER1, PEX5, PFAS, PFN1, PGP, PHF10, PHF19, PHRF1,
PID1, PIEZO1, PIGS, PIP5K1A, PIR, PITX1, PKM, PKMYT1, PKN3, PLA2G15, PLBD2, PLCD3, PLCG1, PLEC, PLEKHA7, PLEKHB1, PLEKHB2, PLEKHF2, PLOD3, PLXNA1, PLXNB2, PLXND1, PMP22, PNPLA6, POGK,
POLD1, POLD3, POLDIP3, POLE, POLE3, POLM, POLR1A, POLR1E, POLR3C, POLRMT, POM121, POM121B, POM121C, PPFIBP1, PPID, PPIF, PPL, PPM1G, PPP1R8, PPP3CC, PPP5C, PPP6R1, PPRC1, PRDX1, PRDX6,
PREP, PRKCSH, PRKD2, PRNP, PROSER2, PRPF19, PRPF4, PRPF8, PRR12, PRR15, PRRC2B, PSAT1, PSMA7, PSMB2, PSMC4, PSMC5, PSMD11, PSMD2, PSMD3, PSMG1, PTBP1, PTCD3, PTGES3, PTGR3, PTMA,
PTMS, PTPMT1, PTPN23, PTPRU, PUF60, PXDC1, PXMP2, QDPR, RAB11FIP1, RAB11FIP4, RAB11FIP5, RAB15, RAB3IP, RAB4B, RAB7A, RABL2A, RABL2B, RABL6, RAD23A, RAD23B, RALY, RANBP1, RAP1GAP2, RARA, RASSF3,
RAVER1, RBM10, RBM19, RBM22, RBM3, RBMS2, RBP1, RBP4, RBPMS, RCC2, RDH13, REEP4, RERE, RETREG2, RHBDD2, RHBDF2, RHOA, RIOX1, RIPOR1, RMDN3, RNASEH2B, RNF114, RNF126, RNF220, RNF44,
RNH1, RNPEP, RP2, RPA1, RPIA, RPL13, RPL18, RPL18A, RPL19, RPL4, RPL8, RPN2, RPS12, RPS2, RRBP1, RREB1, RRM2, RRP12, RRP36, RRP9, RRS1, SAC3D1, SACK1D, SACK1H, SAFB,
SALL2, SAMD1, SAMD4B, SAP30, SAPCD2, SARDH, SART1, SBF1, SBNO2, SCAF1, SCARB1, SCD, SCRIB, SDF4, SDHA, SEC22A, SEC23B, SELENON, SELENOO, SENP1, SERPINE1, SETD7, SF1, SF3A1, SF3A2,
SF3B2, SF3B4, SFPQ, SFXN1, SGK1, SH2B1, SH3BP4, SH3GL1, SHMT1, SHMT2, SHROOM1, SIPA1L3, SIVA1, SKI, SLAIN2, SLBP, SLC10A3, SLC12A7, SLC1A4, SLC1A5, SLC20A2, SLC23A2, SLC25A14, SLC25A22, SLC25A23,
SLC25A32, SLC25A33, SLC25A5, SLC34A2, SLC35A4, SLC39A14, SLC3A2, SLC46A1, SLC5A6, SLC6A6, SLC7A1, SLC7A5, SLC8B1, SMAD3, SMARCA4, SMARCD1, SMARCD3, SMC1A, SMIM12, SMNDC1, SMOX, SMPD4, SMTN, SNRNP200, SNRNP70,
SNRPA, SNRPA1, SNX27, SNX7, SOD3, SOX12, SOX21, SOX4, SOX9, SPATC1L, SPIRE1, SPOP, SPRY1, SPTBN1, SPTBN2, SQSTM1, SREBF1, SRF, SRM, SRP68, SRRM2, SRRT, SRSF2, SRSF4, SRSF9,
SSRP1, STEAP3, STIP1, STK24, STX12, STX3, SUMO2, SUPT5H, SUPT6H, SURF4, SYMPK, SYNJ2, SYT12, TACC2, TAF4, TAF6, TAF6L, TAGLN2, TAMM41, TAOK2, TBCCD1, TBCD, TBCE, TCF3, TCOF1,
TEDC1, TEDC2, TESK1, TFB2M, TGFBR2, THAP11, THBS1, TIMELESS, TIMM44, TJP1, TJP2, TKT, TLN1, TM4SF5, TM9SF4, TMC7, TMEM109, TMEM126A, TMEM132A, TMEM165, TMEM203, TMEM248, TMEM43, TMEM52, TMEM70,
TMEM94, TMX4, TNFAIP3, TNFRSF10A, TNFRSF10B, TNFRSF10C, TNFRSF10D, TNPO3, TNS3, TOB2, TOLLIP, TOMM40, TOMM7, TOP3B, TOR1AIP1, TOX4, TPGS2, TPP1, TPRA1, TPX2, TRAK1, TRAM2, TRAP1, TRIM28, TRIP10,
TRNAU1AP, TRRAP, TSEN2, TSPYL1, TSPYL6, TSR1, TSR3, TTLL12, TTLL4, TTYH3, TUBA1B, TUBB, TUBB4B, TXNL4A, TYMS, TYRO3, U2AF2, UAP1, UBA1, UBAC1, UBAP2, UBAP2L, UBE2A, UBE2D2, UBE2E3,
UBE4B, UBFD1, UBN1, UBR4, UNC5B, UNG, UNKL, UPF1, UPP1, USB1, USP10, USP22, USP39, UTS2R, VAMP3, VAV2, VCF1, VCL, VCP, VIM, WARS1, WASF1, WASHC2A, WASHC2C, WBP11,
WDR1, WDR4, WDR45B, WDR5, WDR77, WDR82, WIPI2, WIZ, WSB2, WWC1, WWTR1, XAB2, XPO5, XPO6, XRCC6, YAP1, YARS1, YBX1, YBX3, YIPF4, YWHAH, ZBED4, ZC3H18, ZC3H7B, ZFAND1,
ZFP36L2, ZMIZ1, ZMIZ2, ZNF296, ZNF395, ZNF414, ZNF444, ZNF574, ZNF622, ZNF623, ZNF672, ZNF691, ZNRF1, ZYX
